# peptide biosynthetic process (GO:0043043)

Organism: Caenorhabditis elegans
Source: WormEnrichr library GO Biological Process GeneRIF
Set type: genes linked to the term through PubMed papers that mention both

Genes (43):
- xbp-1 (X-box-binding protein 1)
- syp-4 (Synaptonemal complex protein 4)
- atg-9 (Autophagy-related protein 9)
- ufd-2 (Ubiquitin conjugation factor E4 ufd-2)
- cul-2 (Cullin-2)
- cebp-1 (CCAAT/enhancer-binding protein homolog 1)
- ari-1.1 (E3 ubiquitin-protein ligase ari-1.1)
- gei-17 (E3 SUMO-protein ligase gei-17)
- cpb-3 (Cytoplasmic polyadenylation element-binding protein 3)
- rfs-1 (RAD51-like protein 1)
- rtel-1 (Regulator of telomere elongation helicase 1 homolog)
- eif-2beta (Eukaryotic translation initiation factor 2 subunit 2)
- ire-1 (Serine/threonine-protein kinase;non-specific serine/threonine protein kinase)
- tald-1 (Transaldolase)
- unc-45 (UNC-45/Cro1/She4 central domain-containing protein)
- jmjd-5 (JmjC domain-containing protein 5;N-acetyltransferase domain-containing protein)
- helq-1 (Helicase POLQ-like)
- ins-11 (B-chain-like peptide)
- ubc-18 (Ubiquitin-conjugating enzyme E2 ubc-18)
- klp-19 (Kinesin-like protein klp-19)
- acs-4 (long-chain-fatty-acid--CoA ligase)
- fmo-2 (Flavin-containing monooxygenase)
- octr-1 (G-protein coupled receptors family 1 profile domain-containing protein)
- max-1 (PH domain-containing protein)
- fncm-1 (FANCM (Fanconi anemia complex component M) homolog)
- daf-16 (Forkhead box protein O)
- ubxn-3 (UBX domain-containing protein 3)
- spr-5 (Lysine-specific histone demethylase 1)
- pat-3 (Integrin beta pat-3)
- gld-1 (Female germline-specific tumor suppressor gld-1)
- hpk-1 (Homeodomain-interacting protein kinase 1)
- rad-51 (DNA repair protein RAD51 homolog)
- eif-2A (Eukaryotic translation initiation factor 2A)
- rab-10 (Ras-related protein Rab-10)
- nipi-3 (Protein nipi-3)
- skn-1 (BZIP domain-containing protein;Protein skinhead-1)
- hlh-30 (Helix-loop-helix protein 30)
- alg-1 (Protein argonaute-1)
- fcd-2 (FANCD2)
- hsf-1 (Heat shock transcription factor hsf-1)
- lgl-1 (Lethal giant larvae homologue 2 domain-containing protein)
- plk-2 (Serine/threonine-protein kinase plk-2)
- dep-1 (Receptor-type tyrosine-protein phosphatase dep-1)
